Organism: Mus musculus (genes given as human orthologs)
Source: Harmonizome dataset MPO Gene-Phenotype Associations
Set type: phenotype
Association: gene-phenotype associations from phenotyping studies of knockout mice
Measurement: association by various assays depending on phenotype

Genes (13):
- AHR (aryl hydrocarbon receptor)
- CDKN1A (cyclin dependent kinase inhibitor 1A)
- CDKN2C (cyclin dependent kinase inhibitor 2C)
- DKC1 (dyskerin pseudouridine synthase 1)
- FLCN (folliculin)
- HTATIP2 (HIV-1 Tat interactive protein 2)
- NF2 (NF2, moesin-ezrin-radixin like (MERLIN) tumor suppressor)
- PKD1 (polycystin 1, transient receptor potential channel interacting)
- RALGAPA2 (Ral GTPase activating protein catalytic subunit alpha 2)
- SPTBN1 (spectrin beta, non-erythrocytic 1)
- TP53 (tumor protein p53)
- TSC1 (TSC complex subunit 1)
- TSC2 (TSC complex subunit 2)

Gene set: increased urinary system tumor incidence
greater than the expected number of tumors originating in the urinary system in a given population in a given time period (Mammalian Phenotype Ontology, MP_0010289)
Link: http://www.informatics.jax.org/searches/Phat.cgi?id=MP:0010289
